Organism: Schizosaccharomyces pombe
Source: Gene Ontology annotations
Aspect: biological process
Evidence codes: IBA biological aspect of ancestor

Genes annotated directly (1):
- sua7 (transcription factor TFIIB): involved in, IBA

GO term: transcriptional start site selection at RNA polymerase II promoter
Any process involved in the selection of the specific location within the template strand of an RNA polymerase II promoter for hybridization of the cognate ribonucleotides and formation of first phosphodiester bond within the nascent transcript.
Identifier: GO:0001174
Parent terms: is a DNA-templated transcriptional start site selection; part of transcription initiation at RNA polymerase II promoter
